Cell type: classical monocyte, allen brain
Species: Homo sapiens
Database: Human Reference Atlas ASCT+B tables
Organ: allen brain

Gene markers (1):
FCN1
